Phenotype: Dyscalculia
Species: Homo sapiens
Database: Human Phenotype Ontology gene annotations
Description: A specific learning disability involving mathematics and arithmetic.
Identifier: HP:0002442
Synonyms: Acalculia
Parent terms: is a Specific learning disability

Genes with this phenotype in their diseases (23):
- GRN (granulin precursor): Behavioral variant of frontotemporal dementia (ORPHA:275864, very frequent)
- C9orf72 (C9orf72-SMCR8 complex subunit): frontotemporal dementia and/or amyotrophic lateral sclerosis 1 (OMIM:105550)
- MAPT (microtubule associated protein tau): Behavioral variant of frontotemporal dementia (ORPHA:275864, very frequent)
- NSD1 (nuclear receptor binding SET domain protein 1): Sotos syndrome (ORPHA:821, occasional)
- ITPR1 (inositol 1,4,5-trisphosphate receptor type 1): spinocerebellar ataxia type 29 (OMIM:117360, 2/2)
- PNKP (polynucleotide kinase 3'-phosphatase): Ataxia-oculomotor apraxia type 4 (ORPHA:459033, occasional)
- VCP (valosin containing protein): Behavioral variant of frontotemporal dementia (ORPHA:275864, very frequent); Frontotemporal dementia with motor neuron disease (ORPHA:275872, frequent); Inclusion body myopathy with Paget disease of bone and frontotemporal dementia (ORPHA:52430, occasional)
- HNRNPA1 (heterogeneous nuclear ribonucleoprotein A1): Inclusion body myopathy with Paget disease of bone and frontotemporal dementia (ORPHA:52430, occasional)
- PSEN1 (presenilin 1): Behavioral variant of frontotemporal dementia (ORPHA:275864, very frequent)
- CHCHD10 (coiled-coil-helix-coiled-coil-helix domain containing 10): Frontotemporal dementia with motor neuron disease (ORPHA:275872, frequent)
- MAP1B (microtubule associated protein 1B): periventricular nodular heterotopia 9 (OMIM:618918, 4/15)
- CYLD (CYLD lysine 63 deubiquitinase): frontotemporal dementia and/or amyotrophic lateral sclerosis 8 (OMIM:619132, 2/2)
- SRY (sex determining region Y): 45,X/46,XY mixed gonadal dysgenesis (ORPHA:1772, occasional)
- TBK1 (TANK binding kinase 1): Frontotemporal dementia with motor neuron disease (ORPHA:275872, frequent)
- CACNA1A (calcium voltage-gated channel subunit alpha1 A): migraine, familial hemiplegic, 1 (OMIM:141500)
- APC2 (APC regulator of Wnt signaling pathway 2): Sotos syndrome (ORPHA:821, occasional)
- CHMP2B (charged multivesicular body protein 2B): frontotemporal dementia and/or amyotrophic lateral sclerosis 7 (OMIM:600795); Behavioral variant of frontotemporal dementia (ORPHA:275864, very frequent)
- HNRNPA2B1 (heterogeneous nuclear ribonucleoprotein A2/B1): Inclusion body myopathy with Paget disease of bone and frontotemporal dementia (ORPHA:52430, occasional)
- TREM2 (triggering receptor expressed on myeloid cells 2): Behavioral variant of frontotemporal dementia (ORPHA:275864, very frequent)
- TARDBP (TAR DNA binding protein): Frontotemporal dementia with motor neuron disease (ORPHA:275872, frequent)
- SQSTM1 (sequestosome 1): Behavioral variant of frontotemporal dementia (ORPHA:275864, very frequent); Frontotemporal dementia with motor neuron disease (ORPHA:275872, frequent)
- TMEM106B (transmembrane protein 106B): Behavioral variant of frontotemporal dementia (ORPHA:275864, very frequent)
- FUS (FUS DNA/RNA binding protein): Frontotemporal dementia with motor neuron disease (ORPHA:275872, frequent)
